Relations of Homo sapiens TEKTIP1 in curated interaction databases, through Pathway Commons

TEKTIP1 interacts with HNRNPH1 (BioGRID) [PMID 26760575]; PRNP (BioGRID) [PMID 36543142].